GO term: epidermal growth factor receptor activity
Species: Macaca mulatta
Database: Gene Ontology annotations
Description: Combining with an epidermal growth factor receptor ligand and transmitting the signal across the plasma membrane to initiate a change in cell activity.
Identifier: GO:0005006
Synonyms: EGF receptor activity; EGFR; epidermal growth factor-activated receptor activity; TGF-alpha receptor activity; transforming growth factor-alpha receptor activity
Parent terms: is a transmembrane receptor protein tyrosine kinase activity
Aspect: molecular function
Evidence codes: IEA electronic annotation

Genes annotated directly (3):
- EFEMP1 (EGF containing fibulin extracellular matrix protein 1): enables, IEA
- EGFR (epidermal growth factor receptor): enables, IEA
- ERBB4 (erb-b2 receptor tyrosine kinase 4): enables, IEA
